Relations of Homo sapiens GCH1 in curated interaction databases, through Pathway Commons

GCH1 interacts with AHSA1 (IntAct/BioGRID/HPRD) [PMID 16696853]; ARHGAP1 (BioGRID) [PMID 33961781]; ARHGAP42 (BioGRID) [PMID 33961781]; ARMC8 (IntAct/BioGRID) [PMID 30833792]; ATP1B1 (BioGRID/HPRD) [PMID 16696853]; CABLES2 (BioGRID) [PMID 33961781]; CALML5 (BioGRID) [PMID 19294699]; CALML6 (BioGRID) [PMID 19294699]; CAMKK1 (BioGRID) [PMID 19294699]; CDC37 (IntAct/BioGRID) [PMID 21900206]; CNRIP1 (IntAct/BioGRID) [PMID 16696853]; CSNK1G1 (BioGRID) [PMID 19294699]; CSNK2A1 (BioGRID) [PMID 19294699]; CSNK2B (BioGRID) [PMID 19294699]; DCDC2 (BioGRID) [PMID 33961781]; DENND6A (BioGRID) [PMID 33961781]; DNAAF4 (BioGRID) [PMID 33961781]; EIF2AK2 (BioGRID) [PMID 33961781]; EIF2B3 (BioGRID) [PMID 33961781]; EIF4G1 (IntAct/BioGRID) [PMID 30833792]; ELOB (IntAct/BioGRID) [PMID 30833792]; GCHFR (IntAct/BioGRID/HPRD) [PMID 8702680, 16696853]; GID4 (IntAct/BioGRID) [PMID 30833792]; GID8 (IntAct/BioGRID) [PMID 30833792]; GIT2 (IntAct/BioGRID) [PMID 21988832].
GCH1 interacts with HSPA8 (IntAct/BioGRID/HPRD) [PMID 16696853]; MAEA (IntAct/BioGRID) [PMID 30833792]; MAP2K4 (BioGRID) [PMID 19294699]; MAP2K5 (BioGRID) [PMID 19294699]; MAPK10 (BioGRID) [PMID 19294699]; MAPK12 (BioGRID) [PMID 19294699]; MID1IP1 (IntAct/BioGRID) [PMID 30833792]; MOCOS (BioGRID) [PMID 33961781]; OSBPL9 (IntAct/BioGRID) [PMID 19615732]; PACSIN3 (BioGRID) [PMID 19294699]; PIP5K1A (BioGRID) [PMID 33961781]; PLOD2 (IntAct/BioGRID) [PMID 30833792]; PPM1B (BioGRID) [PMID 19294699]; PRKAR2A (BioGRID) [PMID 19294699]; PRKAR2B (BioGRID) [PMID 19294699]; RAB26 (IntAct/BioGRID/HPRD) [PMID 16696853]; RANBP10 (IntAct/BioGRID) [PMID 30833792]; RANBP9 (IntAct/BioGRID) [PMID 30833792]; RGS19 (BioGRID) [PMID 19294699]; RLF (IntAct/BioGRID/HPRD) [PMID 16696853]; RMND5A (IntAct/BioGRID) [PMID 30833792]; RPH3A (BioGRID/HPRD) [PMID 7802677]; RPS12 (IntAct/BioGRID) [PMID 30021884]; RRM1 (IntAct/BioGRID) [PMID 30833792]; SECTM1 (IntAct/BioGRID) [PMID 30833792].
GCH1 interacts with SH3GL2 (IntAct/BioGRID) [PMID 21900206]; SIX1 (BioGRID) [PMID 33961781]; SNX9 (IntAct/BioGRID) [PMID 30833792]; SP3 (IntAct/BioGRID) [PMID 16696853]; SQSTM1 (IntAct/BioGRID) [PMID 30833792]; TNPO2 (IntAct/BioGRID) [PMID 32296183]; TNPO3 (IntAct/BioGRID) [PMID 32296183]; TP53 (BioGRID) [PMID 18162465]; USP7 (IntAct/BioGRID) [PMID 30833792, 33961781]; USP9X (IntAct) [PMID 30833792]; WDR26 (IntAct/BioGRID) [PMID 30833792]; YWHAZ (IntAct/BioGRID) [PMID 21988832]; ZNHIT6 (BioGRID) [PMID 33961781].